abolished protein localization via NVT pathway
Schizosaccharomyces pombe, PomBase single-locus phenotype annotations

A transport phenotype observed in the vegetative growth phase of the life cycle in which the localization of soluble cytosolic proteins to the vacuole lumen via the NVT pathway does not occur.

Identifier: FYPO:0006274
Synonyms: abolished localization of cytosolic proteins to the vacuole via the NVT pathway; abolished protein localization by the NVT pathway; abolished protein localization from cytosol to vacuole via NVT pathway
Parent terms: is a abnormal intracellular protein transport during vegetative growth

Genes whose perturbation gives this phenotype (6):
- ape2 (aminopeptidase Ape2): ape2-N-terdelta2-14 (partial_amino_acid_deletion, Not assayed or wild type, microscopy) PMID:26365378; ape2delta (deletion, microscopy) PMID:26365378; ape2-N-terdelta2-6 (partial_amino_acid_deletion, Not assayed or wild type, microscopy) PMID:26365378
- lap2 (aminopeptidase Lap2): lap2delta (deletion, microscopy) PMID:26365378
- nbr1 (protein Nbr1): nbr1-N (partial_amino_acid_deletion, Not assayed or wild type, microscopy) PMID:26365378; nbr1delta (deletion, microscopy) PMID:26365378; nbr1delta (deletion, microscopy) PMID:34169534; 8 more
- sst2 (AMSH-like ubiquitin-specific protease): sst2delta (deletion, microscopy) PMID:26365378
- sst4 (ESCRT 0 complex subunit sst4): sst4delta (deletion, microscopy) PMID:26365378; sst4delta (deletion, microscopy) PMID:34169534
- sst6 (ESCRT I complex subunit Vps23): sst6delta (deletion, microscopy) PMID:26365378
